# mitotic DNA replication

Organism: Candida parapsilosis CDC317
Source: Gene Ontology annotations
Aspect: biological process
Evidence codes: IEA electronic annotation

Any nuclear DNA replication that is involved in a mitotic cell cycle.

Genes annotated directly: acts upstream of or within, IEA (5):
CPAR2_807480, RFA1, MCM6, ORC1, PSF2

Further genes annotated to more specific terms (26):
CAC2 CDC45 CDC54 CDC7 CPAR2_100170 CPAR2_102310 CPAR2_107540 CPAR2_206520 CPAR2_206860 CPAR2_208640 CPAR2_402350 CPAR2_405610 DNA2 DPB2 PIF1 POL1 POL2 POL3 POL30 PRI2 PSF1 PSF3 RAD50 RAD51 RPN10
SMT3

Identifier: GO:1902969
Synonyms: DNA replication involved in S phase involved in mitotic cell cycle; DNA replication involved in S-phase involved in mitotic cell cycle; mitotic cell cycle DNA replication; mitotic nuclear cell cycle DNA replication
Parent terms: is a nuclear DNA replication; is a mitotic cell cycle process
Child terms with annotated genes: mitotic DNA replication initiation (10); mitotic DNA replication preinitiation complex assembly (1); mitotic DNA replication termination (1); DNA strand elongation involved in mitotic DNA replication (5); Okazaki fragment processing involved in mitotic DNA replication (3); removal of RNA primer involved in mitotic DNA replication (1); mitotic DNA replication maintenance of fidelity (9)
